GO term: FAD-AMP lyase (cyclizing) activity
Species: Homo sapiens
Database: Gene Ontology annotations
Description: Catalysis of the reaction: FAD = AMP + H+ + riboflavin cyclic-4',5'-phosphate.
Identifier: GO:0034012
Parent terms: is a cyclase activity; is a phosphorus-oxygen lyase activity
Aspect: molecular function
Evidence codes: IDA direct assay; IEA electronic annotation

Genes annotated directly (1):
- TKFC (triokinase and FMN cyclase): enables, IDA PMID:16289032; IEA
